# Chest Pain

Organism: Homo sapiens
Source: Harmonizome dataset DisGeNET Gene-Phenotype Associations
Set type: phenotype
Association: gene-phenotype associations curated from genetic association studies
Measurement: genetic association by data aggregation from genome-wide association and other genetic association studies

An unpleasant sensation characterized by physical discomfort (such as pricking, throbbing, or aching) localized to the chest. (Human Phenotype Ontology, HP_0100749)

Genes (144):
- SDHB (succinate dehydrogenase complex iron sulfur subunit B)
- STAT4 (signal transducer and activator of transcription 4)
- RRS1 (regulator of ribosome synthesis 1)
- PADI4 (peptidyl arginine deiminase 4)
- IL12B (interleukin 12B)
- F5 (coagulation factor V)
- CFTR (CF transmembrane conductance regulator)
- DBH (dopamine beta-hydroxylase)
- IL2 (interleukin 2)
- DLST (dihydrolipoamide S-succinyltransferase)
- MPL (MPL proto-oncogene, thrombopoietin receptor)
- MTHFR (methylenetetrahydrofolate reductase)
- TGFBR1 (transforming growth factor beta receptor 1)
- PTPN22 (protein tyrosine phosphatase non-receptor type 22)
- OXCT1 (3-oxoacid CoA-transferase 1)
- XRN1 (5'-3' exoribonuclease 1)
- MEF2A (myocyte enhancer factor 2A)
- C1QA (complement C1q A chain)
- CALR (calreticulin)
- BTNL2 (butyrophilin like 2)
- GNAS (GNAS complex locus)
- TSC2 (TSC complex subunit 2)
- PGP (phosphoglycolate phosphatase)
- HLA-B (major histocompatibility complex, class I, B)
- TMEM127 (transmembrane protein 127)
- TRPV1 (transient receptor potential cation channel subfamily V member 1)
- MEFV (MEFV innate immunity regulator, pyrin)
- TNNI3 (troponin I3, cardiac type)
- TNF (tumor necrosis factor)
- SCAMP1 (secretory carrier membrane protein 1)
- FABP3 (fatty acid binding protein 3)
- SPNS1 (SPNS lysolipid transporter 1, lysophospholipid)
- SH2B3 (SH2B adaptor protein 3)
- ACTA2 (actin alpha 2, smooth muscle)
- KIF1B (kinesin family member 1B)
- AVP (arginine vasopressin)
- PLA2G15 (phospholipase A2 group XV)
- LOX (lysyl oxidase)
- PRKG1 (protein kinase cGMP-dependent 1)
- CAD (carbamoyl-phosphate synthetase 2, aspartate transcarbamylase, and dihydroorotase)
- CRP (C-reactive protein)
- SDHA (succinate dehydrogenase complex flavoprotein subunit A)
- HLA-DPB1 (major histocompatibility complex, class II, DP beta 1)
- MARCHF1 (membrane associated ring-CH-type finger 1)
- TGFB3 (transforming growth factor beta 3)
- DPM3 (dolichyl-phosphate mannosyltransferase subunit 3, regulatory)
- CDH2 (cadherin 2)
- SLC25A11 (solute carrier family 25 member 11)
- MAX (MYC associated transcriptional regulator X)
- IL6 (interleukin 6)
- TSC1 (TSC complex subunit 1)
- IL17A (interleukin 17A)
- ACCS (1-aminocyclopropane-1-carboxylate synthase homolog (inactive))
- PRTN3 (proteinase 3)
- JAK2 (Janus kinase 2)
- MYH7 (myosin heavy chain 7)
- MYLK (myosin light chain kinase)
- FOXE3 (forkhead box E3)
- SDHAF2 (succinate dehydrogenase complex assembly factor 2)
- ACSS2 (acyl-CoA synthetase short chain family member 2)
- HBB (hemoglobin subunit beta)
- MDH2 (malate dehydrogenase 2)
- TGFBR2 (transforming growth factor beta receptor 2)
- MYL2 (myosin light chain 2)
- RNF6 (ring finger protein 6)
- PRCP (prolylcarboxypeptidase)
- PLA2G6 (phospholipase A2 group VI)
- APC (APC regulator of Wnt signaling pathway)
- PRKAR1A (protein kinase cAMP-dependent type I regulatory subunit alpha)
- PLA2G2A (phospholipase A2 group IIA)
- ALB (albumin)
- ENG (endoglin)
- TGFB2 (transforming growth factor beta 2)
- WAS (WASP actin nucleation promoting factor)
- PLN (phospholamban)
- FBN1 (fibrillin 1)
- HSPB1 (heat shock protein family B (small) member 1)
- PLAT (plasminogen activator, tissue type)
- MB (myoglobin)
- SCNN1B (sodium channel epithelial 1 subunit beta)
- CD38 (CD38 molecule)
- NARS1 (asparaginyl-tRNA synthetase 1)
- BMP1 (bone morphogenetic protein 1)
- MLX (MAX dimerization protein MLX)
- C1R (complement C1r)
- TMEM43 (transmembrane protein 43)
- ACE (angiotensin I converting enzyme)
- NTN1 (netrin 1)
- TET2 (tet methylcytosine dioxygenase 2)
- THPO (thrombopoietin)
- ELN (elastin)
- HLA-DRB1 (major histocompatibility complex, class II, DR beta 1)
- NPNT (nephronectin)
- LCN2 (lipocalin 2)
- MAT2A (methionine adenosyltransferase 2A)
- CRH (corticotropin releasing hormone)
- SCNN1A (sodium channel epithelial 1 subunit alpha)
- ADIPOQ (adiponectin, C1Q and collagen domain containing)
- WIPF1 (WAS/WASL interacting protein family member 1)
- RET (ret proto-oncogene)
- GP6 (glycoprotein VI platelet)
- SPP1 (secreted phosphoprotein 1)
- PCSK9 (proprotein convertase subtilisin/kexin type 9)
- IL2RA (interleukin 2 receptor subunit alpha)
- WWOX (WW domain containing oxidoreductase)
- TNNC1 (troponin C1, slow skeletal and cardiac type)
- CEBPZ (CCAAT enhancer binding protein zeta)
- PAPPA (pappalysin 1)
- SMAD3 (SMAD family member 3)
- TP53 (tumor protein p53)
- HLA-DPA1 (major histocompatibility complex, class II, DP alpha 1)
- DSP (desmoplakin)
- DNAH11 (dynein axonemal heavy chain 11)
- IL7R (interleukin 7 receptor)
- SDHD (succinate dehydrogenase complex subunit D)
- MYH11 (myosin heavy chain 11)
- CTLA4 (cytotoxic T-lymphocyte associated protein 4)
- MAP9 (microtubule associated protein 9)
- PPARG (peroxisome proliferator activated receptor gamma)
- SDHC (succinate dehydrogenase complex subunit C)
- PLA2G1B (phospholipase A2 group IB)
- MYBPC3 (myosin binding protein C3)
- IRAK1 (interleukin 1 receptor associated kinase 1)
- ISG20 (interferon stimulated exonuclease gene 20)
- DHX40 (DEAH-box helicase 40)
- FH (fumarate hydratase)
- IL18 (interleukin 18)
- TNFRSF1A (TNF receptor superfamily member 1A)
- HAVCR1 (hepatitis A virus cellular receptor 1)
- STX16 (syntaxin 16)
- DLEC1 (DLEC1 cilia and flagella associated protein)
- VEGFA (vascular endothelial growth factor A)
- CSF3 (colony stimulating factor 3)
- SCNN1G (sodium channel epithelial 1 subunit gamma)
- VHL (von Hippel-Lindau tumor suppressor)
- SCN4A (sodium voltage-gated channel alpha subunit 4)
- MMP9 (matrix metallopeptidase 9)
- SEPTIN1 (septin 1)
- PCYT1A (phosphate cytidylyltransferase 1A, choline)
- TNNT2 (troponin T2, cardiac type)
- MFAP5 (microfibril associated protein 5)
- SERPINA5 (serpin family A member 5)
- CTNNB1 (catenin beta 1)
- PGPEP1 (pyroglutamyl-peptidase I)

Link: https://www.disgenet.org/browser/0/1/0/C0008031
